GO term: glucose catabolic process
Species: Canis lupus familiaris
Database: Gene Ontology annotations
Description: The chemical reactions and pathways resulting in the breakdown of glucose, the aldohexose gluco-hexose.
Identifier: GO:0006007
Synonyms: glucose breakdown; glucose catabolism; glucose degradation
Parent terms: is a glucose metabolic process; is a hexose catabolic process
Child terms with annotated genes: canonical glycolysis (10)
Aspect: biological process
Evidence codes: IEA electronic annotation

Genes annotated directly (1):
- LRP5 (LDL receptor related protein 5): involved in, IEA

Further genes annotated to more specific terms (10):
HK1, PGK1, PFKL, A0A8I3PH64, TPI1, PGAM2, PGAM1, HK2, PFKM, PFKP
